Wrist swelling
Homo sapiens, Human Phenotype Ontology gene annotations

Identifier: HP:0001225
Parent terms: is a Abnormal wrist morphology

Genes with this phenotype in their diseases (4):
- CCN6 (cellular communication network factor 6): Progressive pseudorheumatoid dysplasia (ORPHA:1159, frequent)
- PRG4 (proteoglycan 4): Camptodactyly-arthropathy-coxa-vara-pericarditis syndrome (ORPHA:2848, very frequent)
- MAFB (MAF bZIP transcription factor B): multicentric carpo-tarsal osteolysis with or without nephropathy (OMIM:166300); Multicentric carpo-tarsal osteolysis with or without nephropathy (ORPHA:2774, very frequent)
- OCRL (OCRL inositol polyphosphate-5-phosphatase): oculocerebrorenal syndrome (OMIM:309000)
